Organism: Mus musculus
Source: Gene Ontology annotations
Aspect: biological process
Evidence codes: IMP mutant phenotype

Genes annotated directly (1):
- Hand2 (heart and neural crest derivatives expressed 2): involved in, IMP (part of outflow tract morphogenesis) PMID:19008477

GO term: positive regulation of semaphorin-plexin signaling pathway
Any process that activates or increases the frequency, rate or extent of semaphorin-plexin signaling pathway.
Identifier: GO:2001262
Synonyms: positive regulation of semaphorin-plexin signalling pathway
Parent terms: is a positive regulation of signal transduction; is a regulation of semaphorin-plexin signaling pathway
Regulates: positively regulates semaphorin-plexin signaling pathway
